GO term: peptidyl-tRNA hydrolase activity
Species: Canis lupus familiaris
Database: Gene Ontology annotations
Description: Catalysis of the reaction: an N-acyl-L-alpha-aminoacyl-tRNA + H2O = an N-acyl-L-amino acid + a tRNA + H+.
Identifier: GO:0004045
Synonyms: aminoacyl-tRNA hydrolase reaction
Parent terms: is a carboxylic ester hydrolase activity; is a catalytic activity, acting on a tRNA
Aspect: molecular function
Evidence codes: IBA biological aspect of ancestor; IEA electronic annotation

Genes annotated directly (5):
- ETF1 (eukaryotic translation termination factor 1): enables, IEA
- MRPL58 (mitochondrial ribosomal protein L58): enables, IEA; IBA
- PTRH1 (peptidyl-tRNA hydrolase 1 homolog): enables, IEA; IBA
- PTRH2 (peptidyl-tRNA hydrolase 2): enables, IEA; IBA
- PTRHD1 (peptidyl-tRNA hydrolase domain containing 1): enables, IEA
